Organism: Homo sapiens
Source: Enrichr library Rummagene transcription factors
Set type: gene sets mined from supplementary tables of open-access papers
Resource: https://rummagene.com/

Genes (14):
AMELX, AMELY, EIF1AX, EIF1AY, KDM5D, NLGN4X, NLGN4Y, PCDH11X, PCDH11Y, TBL1X, TBL1Y, TMSB4X, USP9Y, UTY

Gene set: PMC3660188-1471-2164-14-323.pdf-4-TGIF2LY TGIF2LY
Study: PMC3660188
